# guanine transmembrane transporter activity

Organism: Macaca mulatta
Source: Gene Ontology annotations
Aspect: molecular function
Evidence codes: IEA electronic annotation

Enables the transfer of guanine, 2-amino-6-hydroxypurine, from one side of a membrane to the other.

Genes annotated directly (3):
- SLC29A2 (solute carrier family 29 member 2): enables, IEA
- SLC29A3 (solute carrier family 29 member 3): enables, IEA
- SLC43A3 (solute carrier family 43 member 3): enables, IEA

Identifier: GO:0015208
Parent terms: is a purine nucleobase transmembrane transporter activity
